GO0071229 cellular response to acid
Homo sapiens, miEAA, miRWalk GO mature

microRNAs (2):
- hsa-miR-100-5p
- hsa-miR-34a-5p
